Kinase: ATM (ATM serine/threonine kinase)
Organism: Homo sapiens
Source: KEA3, mentha library
Content: binding partners from mentha

Interacting proteins (175):
GNA11, MTA3, MDC1, AP1B1, DCAF1, NOLC1, MED1, HLA-A, SPOP, KAT5, DCAF13, MRE11, DYRK2, MAGEC2, ALB, XPA, ATR, KAT8, EIF4EBP1, NSD3, MCPH1, PPP1CC, CDKN2C, HSPA8, BRAT1,
HDAC6, RAP2A, TFF1, TP53, WWOX, APLNR, IKBKG, MSH2, CDC6, BHLHE41, P2RY8, TTI1, RHEB, POLR2A, FOXO3, EXO1, EIF3E, TAOK3, CDK9, NPY2R, MINK1, BRCA2, ZER1, TOPBP1, DCLRE1C,
VHL, BANP, BSG, RRM2B, HDAC1, MAPK14, WRN, LIG4, HNRNPUL1, TCL1A, RELA, C5AR2, HUWE1, HIF1A, ERRFI1, NR4A1, RNF20, RAD17, RBM47, RBBP8, MDM2, LPAR4, BLM, PPP1CA, TERF2,
MTMR3, RNF40, GMNN, CD70, SRSF8, NAT2, XPC, FECH, FANCD2, MCM2, CXXC5, IL24, TDP1, SMAD7, DAXX, PARP1, PEX5, SNW1, RPA2, TRAF6, SMC1A, DDX1, BMI1, UCHL3, TERF1,
NRDC, TELO2, E4F1, KDM2A, ATM, DCLRE1A, RASSF1, CD99L2, CREB1, CHEK2, SREBF1, NDUFA8, E2F1, MAP1S, ACTL6B, ATRIP, RAD51, TP53BP1, SKP2, BRCA1, UTP15, XRCC5, PER3, SPSB1, MAP3K7,
MLH1, RPA1, MSH6, LPAR6, BAG6, H2AX, SCN2B, HMGA2, RAD50, NBN, MTRR, TRIM28, USP34, MAS1, ATF2, CD274, FANCI, SNAI1, HTR6, TAF1, OSGIN1, NREP, ABL1, ZEB1, SMC3,
ELAVL1, PRKDC, TOP1, PTPA, P3H2, ATMIN, MYC, RNF8, OPRM1, RFC1, CSNK1D, ZNF821, BCL10, SOCS1, MT-ND4, AATF, ODR4, AP3B1, BCAS3, RANBP9, RRM1, CHD4, CHEK1, EDNRB, SMARCB1
